spermatogenic failure 81
Caenorhabditis elegans, Alliance of Genome Resources disease annotations

A spermatogenic failure characterized by oligoasthenoteratozoospermia with acrosomal hypoplasia and detachment of the acrosome from the sperm head that has material basis in homozygous or compound heterozygous mutation in the TEKT3 gene on chromosome 17p12.

Identifier: DOID:0070580
Synonyms: SPGF81
Parent terms: is a autosomal recessive disease; is a spermatogenic failure
Evidence codes: IEA electronic annotation

Associated genes (1):
- R02E12.4 (Tektin): implicated via orthology, IEA based on TEKT3 (Hsa)
